NAC011 binding targets
Arabidopsis thaliana, Plant Cistrome DAP-seq (O'Malley et al. 2016)

Family: NAC
Product: NAC domain containing protein 11
GEO sample: GSM1925537
Assay: DAP-seq on native, methylated leaf genomic DNA
Peaks: 326
Target rule: peak summit from 1,000 bp upstream to 200 bp downstream of the gene start

Genes with a peak near their start (74):
AT1G63530, AT3G59840, AT3G18670, AT1G35420, ABCB3, AT3G28990, SAL2, NAC097, AT1G73340, hemf2, AT4G09970, RALFL20, WIH3, AT2G01023, AT3G46890, AT5G67640, AT5G18850, SAUR20, AT5G35110, AT3G41761, AT1G24430, DAZ2, AT1G62170, AT5G48690, MYBC1,
AT5G51260, LQY1, AT2G29040, AT3G48210, AT2G17710, SEC15A, AT3G44810, ESP, RR18, AT3G28510, GSTU2, AT4G04650, AT3G18680, CTL2, AT3G05327, AT5G17980, AT3G43610, HVA22G, PAP1, MMP, AT5G48710, UGT76C1, PP2-B14, AT4G02480, AT3G15040,
AT1G23205, ROC7, AT3G41979, AT1G49000, AT2G01010, DGS1, AT4G09120, CYP86C2, MIR822, AT4G39345, AT4G03290, SK21, AT1G78520, ZF2, HUB2, AT5G52270, AT1G19390, AT3G16930, WAK5, AT4G23510, AT4G34930, ILL5, AT1G76892, HIR2
